E2F5 (Homo sapiens): relations recorded in MSigDB transcription factor motif sets

E2F5 has its expression controlled by E4F1; ETS1; ETS2; ETV7; FOXD3; FOXJ2; GABPA; GABPB2; MIF; RFX1.